acetate metabolic process
Dictyostelium discoideum, Gene Ontology annotations

The chemical reactions and pathways involving acetate, the anion of acetic acid.

Identifier: GO:0006083
Synonyms: acetate metabolism
Parent terms: is a monocarboxylic acid metabolic process
Child terms with annotated genes: pyruvate fermentation to acetate (1)
Aspect: biological process
Evidence codes: IBA biological aspect of ancestor; IEA electronic annotation

Genes annotated directly (1):
- DDB_G0287519 (acetyl-coA hydrolase): involved in, IEA; IBA

Further genes annotated to more specific terms (1):
- aslA-1 (hypothetical protein)
